Organism: Homo sapiens
Source: Harmonizome
Sets of proteins targeted by drugs by data aggregation

## COMPOUND 21B [PMID: 31944697]
Genes: SMPD1

## COMPOUND 4E [PMID: 35546685]
Genes: MAPK13, MAPK12, MAPK11, MAPK14

## ANTI-TIM-3 MONOCLONAL ANTIBODY
Genes: HAVCR2

## QUINOLINE 2
Genes: IDE

## LORCASERIN HYDROCHLORIDE
Genes: HTR2C

## TRACHEAL CYTOTOXIN
Genes: NOD1

## NALTRINDOLE
An isoquinoline that has formula C26H26N2O3. (Chemical Entities of Biological Interest Ontology, CHEBI_81528)
Genes: OPRD1, OPRK1, OPRM1

## S416
Genes: DHODH

## BMS-509744
Genes: ITK, YES1

## CETRORELIX ACETATE
Genes: GNRHR

## L-764406
Genes: PPARG

## THIAMYLAL
A member of the class of barbiturates that is 2-thioxodihydropyrimidine-4,6(1H,5H)-dione substituted by a pentan-2-yl and prop-2-en-1-yl group at position 5. (Chemical Entities of Biological Interest Ontology, CHEBI_9536)
Genes: KCNJ8, KCNJ11, GABRA1, GABRG3

## TRYPAN BLUE FREE ACID
Genes: KMT2A, KAT2A, HTT, USP1, POLK

## CBS-3595
Genes: PDE4B, PDE4D, MAPK14

## SH-1028
Genes: EGFR

## COMPOUND 32 [PMID: 20471253]
Genes: PRKG2, PKN2, ROCK2

## PHLORIZIN
An aryl beta-D-glucoside that is phloretin attached to a beta-D-glucopyranosyl residue at position 2' via a glycosidic linkage. (Chemical Entities of Biological Interest Ontology, CHEBI_8113)
Genes: SLC5A3, SLC5A11

## 1-ALLYL-2-[3-(ISOPROPYLAMINO)PROPOXY]-9H-CARBAZOLE
Genes: FDFT1

## BENZONATATE
The ester obtained by formal condensation of 4-butylaminobenzoic acid with nonaethylene glycol monomethyl ether. Structurally related to procaine and benzocaine, it has an anaesthetic effect on the stretch sensors in the lungs, and is used as a non-narcotic cough suppressant. (Chemical Entities of Biological Interest Ontology, CHEBI_3032)
Genes: SCN5A

## N-(4-CHLOROPHENYL)-2-[(PYRIDIN-4-YLMETHYL)AMINO]BENZAMIDE
Genes: KDR

## MK-0873
Genes: PDE4A, PDE4C, PDE4B, PDE4D

## AUTOLOGOUS ANTI-CD19CAR-4-1BB-CD3ZETA-EGFRT-EXPRESSING T LYMPHOCYTES
Genes: CD19

## ALMOTRIPTAN
Genes: HTR1D, HTR1B

## 6-NONYLPYRIDINE-2,4-DIOL
Genes: GPR84

## ALLOSTERIC MODULATOR 33 [PMID: 35878399]
Genes: PRKG1

## IGE HEAVY CHAIN
Genes: FCER1A, FCER2

## 1018 ISS
Genes: TLR9

## AZD-9164
Genes: CHRM3

## AFAMELANOTIDE
Genes: MC1R, MC5R, MC3R, MC4R

## [ILE5]PTHRP-(1-36) (HUMAN)
Genes: PTH1R


Collection: DGIdb Drug Targets 2026
